neuron differentiation (GO:0030182)
Caenorhabditis elegans, WormEnrichr library Coexpression Predicted GO Biological Process 2018

Set type: genes predicted for the term from their co-expression with genes already linked to it

Genes (200):
aat-3 abts-3 acy-1 acy-2 aex-3 ajm-1 alg-1 apa-2 apl-1 aptf-1 arl-3 asd-2 ast-1 atf-2 atgp-1 B0198.3 bbs-1 bbs-2 bbs-8 bug-1 C56G2.4 cab-1 calf-1 ccb-1 cdka-1
ceh-17 ceh-20 ceh-22 ceh-24 ceh-31 ceh-34 ceh-48 ceh-6 cfi-1 cfz-2 cgef-1 cha-1 che-12 che-13 che-2 cka-2 cls-3 cmk-1 coh-1 col-76 cpna-5 cwn-1 daf-10 daf-19 daf-3
ddr-1 dep-1 dgk-1 dgn-1 dlg-1 dma-1 dop-5 dpy-23 dsh-1 dyf-1 dyf-18 efn-2 egl-2 egl-30 egl-38 egl-46 exc-7 F10E7.9 F14B4.1 F26E4.3 F47G4.4 fax-1 fmi-1 frm-3 ftt-2
gar-2 gbb-2 gei-4 glc-3 glr-1 gpa-7 gpb-1 grdn-1 hbl-1 hlb-1 hlh-30 hst-3.2 ida-1 ift-139 ifta-2 jac-1 jmjd-3.1 jnk-1 kal-1 lad-2 ldb-1 lgc-39 lgc-4 lim-4 lim-7
lin-11 lin-17 lin-59 lrch-1 mab-20 mab-9 madd-2 madd-4 magi-1 mapk-15 marc-4 mcp-1 mec-18 mec-7 mec-8 mig-10 mks-3 mps-2 myrf-2 nab-1 nphp-1 npr-18 nsy-1 nsy-4 olrn-1
osm-12 osm-5 pag-3 pha-4 plx-2 pros-1 ptl-1 ptp-3 qui-1 rab-28 rabr-1 rbf-1 rgs-1 rhgf-2 ric-19 rrc-1 sad-1 sax-3 sbt-1 sdn-1 ser-2 sfrp-1 shn-1 slo-1 snf-1
snn-1 snt-4 sol-1 spc-1 stn-1 sup-12 sup-26 sup-37 syd-1 syd-2 syg-1 syg-2 tbc-16 tbc-18 tbx-2 toca-1 trk-1 ttx-1 twf-2 twk-17 twk-35 twk-43 tyra-3 unc-10 unc-104
unc-115 unc-14 unc-18 unc-2 unc-25 unc-3 unc-30 unc-36 unc-41 unc-44 unc-5 unc-51 unc-53 unc-6 unc-7 unc-73 unc-79 unc-80 unc-86 unc-9 vab-3 Y67D8C.9 zag-1 zfh-2 zfp-1
